Organism: Mus musculus
Source: MouseCyc, ConsensusPathDB

Genes (1):
Tha1

Pathway: glycine biosynthesis IV
